Organism: Macaca mulatta
Source: Gene Ontology annotations
Aspect: biological process
Evidence codes: IBA biological aspect of ancestor; IEA electronic annotation

Genes annotated directly (5):
- CENPE (centromere protein E): involved in, IEA
- KPNB1 (karyopherin subunit beta 1): involved in, IEA
- KIF18A (kinesin family member 18A): involved in, IBA
- KATNB1 (katanin regulatory subunit B1): involved in, IEA
- KIF18B (kinesin family member 18B): involved in, IBA

GO term: mitotic chromosome movement towards spindle pole
The cell cycle process in which the directed movement of chromosomes from the center of the spindle towards the spindle poles occurs. This mediates by the shortening of microtubules attached to the chromosomes, during mitosis.
Identifier: GO:0007079
Synonyms: chromosome migration to spindle pole during mitosis; chromosome movement towards spindle pole during mitosis; mitotic chromosome movement to spindle pole; mitotic sister chromosome movement towards spindle pole; sister chromosome movement towards spindle pole during mitosis
Parent terms: is a chromosome movement towards spindle pole; is a mitotic cell cycle process; part of mitotic sister chromatid segregation
